SM1L.aaa
Caenorhabditis elegans, WormBase anatomy annotations

post-embryonic cell of pedigree SM1L.aaa

Identifier: WBbt:0007286
Parent terms: is a post-embryonic cell

Genes expressed here (1):
- dig-1 (Mesocentin): WBPaper00028377
